hypobetalipoproteinemia
Rattus norvegicus, Alliance of Genome Resources disease annotations

A hypolipoproteinemia characterized by permanently low levels of apolipoprotein B and LDL cholesterol resulting from an impaired ability to absorb and transport fats.

Identifier: DOID:1390
Synonyms: familial hypobetalipoproteinemia; FHBL; hypo beta lipoproteinemia; hypo beta lipoproteinemias; hypobetalipoproteinemias
Parent terms: is a hypolipoproteinemia
Child terms with annotated genes: chylomicron retention disease (2); familial hypobetalipoproteinemia 2 (2); familial hypobetalipoproteinemia 1 (1); abetalipoproteinemia (1)
Evidence codes: IEA electronic annotation

Associated genes (3):
- Apob (apolipoprotein B): marker via orthology, IEA based on APOB (Hsa) | implicated via orthology, IEA based on APOB (Hsa)
- Apoc2 (apolipoprotein C2): marker via orthology, IEA based on APOC2 (Hsa)
- Pcsk9 (proprotein convertase subtilisin/kexin type 9): implicated via orthology, IEA based on PCSK9 (Hsa)

Further genes annotated to more specific terms (4):
- Sar1b (secretion associated, Ras related GTPase 1B)
- Pitpna (phosphatidylinositol transfer protein, alpha)
- Angptl3 (angiopoietin-like 3)
- Mttp (microsomal triglyceride transfer protein)
